Transcription factor: Cux1 (cut-like homeobox 1)
Species: Mus musculus
Database: DoRothEA
Confidence scale: A (highest, curated) to E (lowest, predicted from motifs or co-expression)

Confidence C, negative mode of regulation (2):
- Ect2 (epithelial cell transforming 2)
- Racgap1 (Rac GTPase-activating protein 1)

Confidence C, positive mode of regulation (39):
Ahi1, Tbc1d5, Puf60, Cr2, Myadm, Kifc3, Hspd1, Sptbn1, Ubac1, Slc16a3, Gmds, Fto, Axin2, Tex2, Etv4, Ahcy, Daam1, Eef2, Depdc1b, Nfic, Clec16a, Slc30a10, Macf1, Tbc1d1, Srcin1,
Jade1, Med15, Rbck1, Zfand3, Pim1, Aloxe3, Sqstm1, Septin9, Itgb5, Apob, Itgb4, Arid5b, Etl4, Prex1
